ZNF544 (zinc finger protein 544)
Homo sapiens, ChEA3 tissue library, skin

Content: genes co-expressed with the factor in samples of this tissue

Co-expressed genes (300):
HINFP, SCIMP, SLC27A5, TMEM120B, RHBG, C5AR2, ZNF8, CATSPERG, ATCAY, METTL2B, SNX29P2, ZNF674, RASGRP4, METTL2A, RP11-169L17.3, NSRP1, HCAR1, ZNF793, CTD-2521M24.4, STX8, ZNF557, TMEM145, ADGRD2, ATP1A4, AP4S1,
RP11-286N22.8, PCYT1B, ZNF169, TSLIG3C, NMNAT1, PDZD7, C2orf15, BCAS4, VENTXP4, ATAD5, FAM153CP, E2F3P2, ZNF713, CHST6, P2RX5-TAX1BP3, SPIB, PNLIPRP1, GTF2IRD2, ZNF724, ZNF788P, DRAXIN, ABHD1, ZNF500, ZNF556, FCAR,
MRPS17P1, ZBTB3, MORN3, STAG3L2, RP11-270M14.1, RP11-586D19.1, KLB, IL12RB1, ACBD7, DIRAS2, LRTOMT, ACOXL, NIBAN3, MAST1, ZNF814, TMEM213, ABCB9, SLIRP, FUT1, ZNF101, RPAIN, TRNT1, KCNK3, CEACAM22P, TRIM73,
ZBTB8B, HYPK, AC016712.1, SYP, CCDC150, RP11-648O15.1, MSH5, ELOCP33, C2orf81, SCAND2P, RP11-44D5.1, PLA2G2C, RRN3P1, RIMKLA, FAM227A, KNOP1, ABCC6, SMIM31, A1BG, PDE6B, DFFB, CATIP, ZNF90, BCL2L14, SLC28A2,
TCF23, PABIR3, CCDC200, RP3-449O17.1, AL354828.2, STPG1, ZNF383, LILRB1, ZNF785, AGBL4, CCDC142, MEFV, SRARP, RP11-124D2.7, ZNF567, KCNMB3, TMEM106A, ASB18, TMEM266, IZUMO2, NUP42, CFAP97D1, AC111200.2, SLC26A8, NLRP12,
ZFR2, UBE2Q2P1, NWD1, RP11-531F16.3, RP11-583F2.1, PTGES3L, HAMP, GRTP1, ZNF766, WNT9B, FTLP6, FRRS1L, AC110926.4, AAMDC, TMEM105, SAG, ZNF876P, ZNF774, SPMIP5, SULT2A1, ZNF486, SLC24A2, DHODH, ZNF620, OLA1P3,
CA5A, CTB-159G17.4, ZNF382, ARL11, NPFFR1, ACTG1P9, ZNF587, OPRD1, LLPH, SLC35E3, RP11-307A17.2, LRRC37A5P, SNTG1, ZNF844, NDUFA3, CD22, CTD-2554C21.2, PTCHD1, ZNF20, RPL29P25, STKLD1, KLF2P4, ZNF283, F2RL3, CPT2,
RP11-346I3.2, RP11-347C12.3, IGHVII-30-43, PPP5D1P, HMGB1P39, RPS20P22, RASGRP3, LRRD1, TTLL10, CEP76, SLC36A3, RP11-111M22.2, RP11-252A24.2, INPP5B, MPLKIP, ZNF850, CABP4, MDS2, ZNF619, HSCB, MTCO1P25, TERB1, RP13-198D9.4, CPAMD8, WDR31,
KIF6, SPATA33, SLC52A1, TMEM192, TMEM236, PYHIN1, ARHGAP8, ALDH7A1, C5AR1, ZNF554, RP11-515E23.1, SYNE4, TLCD3B, SIDT1, KCNG4, CEACAM8, HMGB1P8, SLC13A5, RBM22P2, DACT3, ZNF396, GUSBP3, CDH17, MRLN, RPS6P20,
CLN3, FRMPD3, CTB-134H23.3, SPACA6, AC156455.2, SFXN2, IFT22, RP11-77H9.1, WDR73, AP006285.1, AP006285.2, CTRC, ZNF969P, CYP20A1, GALR1, SCLY, ETF1P2, LGSN, WDR97, SLC11A1, KIN, RP11-551L14.4, CAPS, POLN, FBXL18,
CRX, PDE4C, DOCK8-AS1, IZUMO1, ZIM3, UNGP1, IGHVII-20-3, WHAMMP2, CACNG8, RP11-345J4.5, AL353898.1, EIF3EP2, GEMIN6, SLC60A2, LRMDA, C12orf60, KIR3DX1, PTGR2, AC090154.1, AL645728.1, GUSBP2, ZNF430, EXD1, FBXW10, STMND1,
CTCFL, NRG4, TUBGCP4, CELA2A, CTB-159G17.3, CTC-281F24.3, IYD, CTD-2547L16.3, PSPN, ZNF875, TPTE2P2, MAP4K1, USHBP1, ZNF3, GYG2P1, ZNF506, MAGEB10, ST8SIA5, AC009967.3, ZNF835, C2orf92, AL354828.1, RASL10B, SLC5A5, RP11-454F8.2
